Cell type: DG_200, allen brain
Species: Homo sapiens
Database: Human Reference Atlas ASCT+B tables
Located in: hippocampal gyrus (formation)
Organ: allen brain
References: Siletti, Kimberly et al. 2022. "Transcriptomic diversity of cell types across the adult human brain." bioRxiv. https://doi.org/10.1101/2022.10.12.511898; https://doi.org/10.1101/2022.10.12.511898

Gene markers (3):
CHRNA1 SCART1 RP11-217C7.1
